# TRERF1 (transcriptional regulating factor 1)

Organism: Homo sapiens
Source: ChEA3 tissue library, ovary
Content: genes co-expressed with the factor in samples of this tissue

Co-expressed genes (300):
AC007679.4, KRTAP5-11, FRS3, RP11-214K3.5, IQCF2, RP11-358L22.2, KREMEN2, HRC, RPL5P24, SLC47A1P1, PRMT6, RP11-384K6.6, WDR27, OSTCP5, KRTAP5-1, IQSEC2, CTD-2522E6.4, LRP8, KRT8P41, GPKOW, RP3-476K8.4, RP11-74K11.1, RP11-618I10.2, HNRNPUP1, MARK2P13,
MS4A6E, UNC45A, HMGB1P1, RP11-286B5.1, RP11-360K13.2, RP11-728L1.1, NUTM2B, PRPF38AP2, RP11-629O19.1, RP11-66N5.2, FNTAP1, RP11-621H8.2, CTD-3107M8.1, EIF4A2P1, TMIGD2, RP11-792A8.1, RP11-123K3.4, NFYAP1, CRYZP2, MED28P7, PEX5, RP3-407E4.4, OR7E163P, RP11-337A23.5, VEGFA,
CCL17, NRBF2P4, TCEA1P4, CNNM1, MRRFP1, TEX13A, AC016561.1, HSF4, METTL22, ESRRAP1, RP3-509I19.1, CTD-2228K2.1, RP11-589F4.2, RP11-723O4.6, AC138645.2, ARL5AP4, HMGB3P4, TRIM31, MTND4P14, RP11-1134I14.2, RP11-121C6.4, BRD1, EEF1DP7, B3GNT9, ENPP7P8,
ENKD1, TBCAP1, RP11-795F19.5, ACTN4P1, ANKRD26P2, AC002075.3, SC22CB-1E7.1, AC005102.1, HEPACAM2, DHX38, RP11-247I13.3, AC092641.2, RP11-536P16.5, CYP4F30P, FARP2, RPL32P34, GOLGA2P4, UBE2O, RP11-69H7.4, FGF20, WASF1P1, RP11-254B13.4, KCNIP2, RP11-543B16.2, RP11-326L9.2,
VDAC1P3, FRG2MP, AC006499.1, SDR42E1, SIRPAP1, AC004062.2, PGAM1P13, AC068522.4, PHF5AP1, CTC-320C6.1, RP11-24M17.5, FUNDC2P4, ABCA7, RAB40AL, SLC17A8, CTD-2562G15.2, UBL5P4, RP11-583F2.1, RP11-433C9.3, RPEP4, ANKRD36P1, CTD-2535P7.1, COL28A1, TRIOBP, PPP1R11P1,
TUBBP9, AC073610.5, FRG2DP, AC092570.3, AC006033.22, AP000563.2, NRBF2P3, OLFML2B, DZIP1L, RP11-47F1.1, RP11-426L16.10, CNGA2, DEFB132, YPEL5P1, RP11-1H8.4, RPL31P2, DCAF5, ZRSR2, VWC2, RP4-614C10.1, BTBD6P1, KRI1, AC011290.5, RPL32P9, HNRNPA1P17,
SYT7, DPY19L1P1, AP004290.1, MAPK12, STK11, RHOQP1, CCT4P2, FOXP3, LUZP2, IGHV3-60, RP11-507M3.1, TBC1D25, LSS, UGT2A1, KNOP1P2, CD8B, RP11-692M12.5, ANGPTL8, AURKB, KLC2, HMGB3P9, RP11-460B17.1, RP4-566D2.1, OR51V1, RP11-365F18.3,
XX-FW81066F1.2, RP5-937E21.8, TINCR, OAZ1, RAC1P1, SLC4A1APP1, LIAS, TRAPPC14, NUMBL, HNRNPKP5, ATXN2L, TRPM4, CABYR, KRT8P10, MTERF4, SUCLA2P1, ABHD15, CH17-39B16.5, RP11-65J3.6, MUM1, TUBA3C, BEAN1, NENFP1, RCOR2, RP11-401E9.3,
IGLV1-36, EEF1DP3, GPR78, PFN1P8, GTF2IP8, PRLHR, METTL3, HNRNPA1P29, RP11-88E18.1, SMPD4P1, ATXN7L1, ZACN, RP11-15E1.4, ARID3B, VSIG8, EML3, HTR7P1, RP3-406A7.5, PRSS55, THSD7A, SPACA6, ACTL7B, EEF1A1P33, CDRT15P5, TLK2,
DSC2, LL22NC03-24A12.9, RP11-351I21.6, KRT8P43, RP11-447L10.1, AIFM2, OR5P2, HMGB1P10, LMF1, FN3K, WASH6P, AL590762.6, OR7E7P, UCN, ELL, ETFB, RP11-214O14.1, GOLGA2P9, RP11-190G13.4, TSSK5P, RAB24, OSTCP6, HLA-K, AL513523.1, AL513523.2,
MTCO3P21, NEURL4, GLULP6, ADGRA2, GABRA6, MAGEC1, CALM2P3, CLSTN3, CLN8, PRKCSH, IGHV3OR16-10, RP3-522J7.5, ALDH3A1, RP11-599B13.6, MIIP, RP11-378J18.10, MED15P8, GNG3, FTH1P12, TOP3A, IAPP, MMEL1, RP11-78H18.2, CLK2P1, RPS7P7,
RXRB, PRSS48, FGF11, FAHD2CP, NAB2, SPATA33, CNOT10, AHI1, PDGFB, NMD3P2, MTCO1P24, STX6, IP6K1, PGDP1, IRAK1BP1, ABCB6, DNM1P51, B3GNT6, PRIM1, SCN3A, PRORY, ZBTB9, TMPRSS11BNL, LOC100421166, RP11-613E4.4
